Gene set: basomedial nucleus, right
Species: Homo sapiens
Database: Harmonizome dataset Allen Brain Atlas Adult Human Brain Tissue Gene Expression Profiles
Set type: tissue
Association: gene-tissue associations by differential expression of gene across tissues
Measurement: gene expression by microarray

High expression (1379):
ADGRL3 HMGB3P30 WDR3 ARPC3 CRB3 PNPLA8 SEL1L ADGRB3 FAM8A1 LOC392145 CACNG1 PEBP1 POLR1F TRPC2 TFF2 MOCOS LSM3 NKAIN3 TRIM24 DEFB129 TM2D1 CYP2B6 SEC63 LOC100129291 SLC17A3
ACSM2B NECAB1 NDC1 UBR3 CASP14 SPINT3 GAST EPB41L4B NPR1 CA3 KLK4 GABRA2 OR1F2P UPK3A RPL36A TAMM41 NIFK TATDN2 ADAM6 LGI4 OR10G8 GSKIP CAPRIN1 NDUFC2 TMEM106B
C8orf74 TAS2R9 TMEFF2 OCM2 PPP6C LOC100131482 NCAM2 PTGER4 ERMAP HNRNPR HTR3A CACUL1 MIR1-1HG POLR1HASP OR6T1 PDGFC TRIQK CXADR NDUFB6 TBX19 FCAMR CPE CATSPER4 LOC100289060 OPN4
OR2AT4 MIR9-2HG UTS2B RPRM NAA30 ZSCAN5B UMPS RTP5 IPPK LINC00602 TMEM243 KRTAP11-1 SUMO3 MOB4 LINC02076 MAS1L KCTD4 IGFN1 TNMD NRXN1 TSR1 HCFC2 BOLA1 KRTAP10-2 MGST1
ALKBH1 BPNT1 SERINC4 FOLR2 TRIM23 RETN OR7G2 POLR1B BORCS8 TUSC1 PIK3C2A NEU2 TPT1P13 MAP3K5 MPC2 DCSTAMP FAT4 AMELY LINC00852 OR2M3 SNRPB2 VSIG2 OR10P1 TAF7L WDR17
LOC390282 HAND1 TXNL4A TAF9 TMEM150B CANX ICE1 C1DP3 C2orf80 GPR137B OR8J1 NUTM2F ENDOU LINC00671 SPATA31J1 OR7E5P ASF1B EPHX3 RPL32 SLC25A5-AS1 ATP2B4 CNOT7 PPCS OPRK1 CCDC6
PTGER2 SLC7A11 LOC729739 ACP1 SLC22A1 KRTAP22-1 STRN3 UBE2E2 LOC100288929 KCNQ1 BAG4 LINC02694 ATP6V1E2 GMFB NLRP6 DPM2 MTARC2 ETNPPL NSA2 ZNF277 LOC100288911 IFT70A PGA3 TEX101 OR8B12
RANBP3L MEIOB RPF2 SLC36A2 FCER2 FREM2 C11orf42 STARD7 MC5R CEP20 RPL26L1 PCDHB1 PROKR1 NCAPG2 LOC644762 KDELR3 OR5A1 CASP7 OR4A15 HAPLN3 FAM181A C3orf38 LOC554207 CT55 UBE2D1
YWHAQ NUDT11 DR1 BEX1 SNRPEP4 UBQLN2 MBD4 PRDM11 LOC401480 FAM120AOS DSP ALDH3A1 LHFPL5 LOC644794 RAPSN FOXB1 DNAJC25-GNG10 ATP6V1H KRTAP10-6 CASTOR1 NHSL2 NDUFS5 RBM12B-AS1 SLC2A4 TRIM40
BCL2L10 ICAM4 CSMD3 IL33 RBPJL HACD4 CAMK2D UCHL3 STYXL2 CD300LD-AS1 ZNF569 PYY GOLT1B MYCL CCNH PLPPR2 IGF2-AS KRT38 DUOXA1 ZNF649 PPY AKAP14 DSEL DCT MYB
PTGES2-DT CADM2 C2 HCAR3 UFM1 THOC6 TNFRSF8 RCN1 C1orf53 HPR SRSF12 FAM163A WDR5B GCFC2 SERPINB2 ACTN3 GPR148 FLJ45248 CNR2 SERP1 GLRA3 ABHD17C ROPN1 WAS MSI1
GPAM C6orf15 MAGEA6 CAPZA2 ZNF479 ADI1 IFT22 LIG4 OR5M9 SMCR5 TBXT SPRYD7 OR5H1 CCDC74B PTGER3 FERMT2 MOXD1 HSD17B6 MARVELD3 OR6V1 RECK CD36 KMT2D TPT1P8 MEF2D
NADK2 KPNA4 SLC30A9 EFCAB12 FAS GRIA2 PGAM4 CXCR1 BTBD1 LRATD1 OR10W1 SPATS1 H3C12 GFI1B TCF23 CENPW ADRB3 KIFBP ADGRF2P EIF3M KRTAP4-12 CYP4F11 ZNF530 LYVE1 FLJ13224
USP30-AS1 ZNF43 SMKR1 KRTAP4-11 PI3 SH3BGR NBDY HMGB3P24 ACVR2A DCLK3 GORASP2 PHF13 PRF1 OR2A1 TSPAN32 GDF7 LOC441052 OPRD1 ANOS1 EPCAM MYEOV ACP4 TGIF2LY TNFSF13 MPDZ
PIP5K1P1 WFDC12 RAB10 GJA10 MRGPRD ACTR2 ERO1A VSIG4 OR4A47 VESTAR CDRT15P3 HTR1B TRIM10 CCL16 SRP19 GGNBP1 DEFB118 KRT32 SST TSC22D1 TRAPPC6B CCDC74A KRTAP3-2 MYCN COX6A1
OR2T1 C1D PLAAT5 COX11 LOC100132977 SEMA3D FRG1 PAPPA2 KIF12 DCST2 AKR1B10P1 CNN3 RTL9 TSHB MRC1 ZNF737 TMEM215 OR51S1 OR10A4 RNASEH2B GPR15LG SCN5A CDH1 LOC100128164 TCP10L3
ANHX DYNLL1 AP1S2 TAAR8 CHIA OR2B2 LINC00334 ABCG8 OR2T34 DIO3 MMP28 TMEM200A TSNAX C11orf97 SLC17A9 CMSS1 PTPRZ1 PTCRA OR6Q1 NLRP4 PLEKHA3 LOC494141 DEFB115 PTRH1 ARB2A
FAM229B LGALS14 TMEM254 HS2ST1 EEF1A1P32 OR13H1 CDSN UBE2D2 LOC650157 POR OR2W3 TMEM68 AQP8 CDC45 ADM5 OR7C2 RAB5A NUDT10 KRTAP3-1 OR5V1 CIROZ LOC100507530 PRDM13 CENPS MESP2
OSCAR GPR45 CLUL1 ZMYM2 SRP9 INHBC LRTOMT UGT1A9 ADGRF3 CYB561A3 DDX10 SAA2 ZFP41 DNAJC19 LOC100131360 SHISA5 CAMLG RSL24D1P11 SLC29A3 ZNF449 P2RY12 YWHAZ ABCE1 IL36A GSPT1
MRTFB OR4C15 ATP6V0A4 MYO3A SLC36A3 SET SMIM1 UNC93B5 ZNF215 SRI SIRPG DMRTC1 PCDH11Y CTSE THAP5 TAAR2 SPCS3 RAB6D FAM76A CLDN16 TAS1R1 HCG22 TG C5 KLRC2
OR8H2 LOC392352 ZNRF4 DYNLT2B NLGN1 ZCRB1 OR4D2 SMARCA2 FBXO10 FUOM MLNR OR6K2 XRCC6P5 MOS LTA PLIN1 PON2 SUB1 TMEM272 FBXO43 ABCA4 PRSS57 LOC286359 ZNF362 PPT1
TMEM80 CREBL2 CSGALNACT1 LINC00320 FAM187B PPP2R5E LOC100131785 BEST4 ZNF85 C2orf81 SBF1P1 NDUFAF8 ADIG POM121L12 PDCD5 RPEL1 BMPR2 RRAGA COP1 PPP1R2B AQP10 TCL1A KIFC1 HYKK CNIH1
LMX1A DNAH2 ZNF733P B9D1 XIAP OMG ACKR5 SHANK2-AS3 C3orf22 NDUFAF6 KRTAP19-5 KLRC1 FAM110D RHOT1 C1orf94 UBXN2B ADGRA3 SOWAHA TSGA10IP ZNF962P GLO1 ZZZ3 SERINC1 ADAMTS7 ZNF812P
SSB LCE3A TCP1 UGT2B10 TMEM263 CAMP ANGEL2 TAF9B SLC6A3 ASB15 EIF5 COX7C PLA2G12B ATP13A5 DCTN1-AS1 RGS18 ALKAL2 PRDM10-DT TRIM14 ANXA7 H6PD ZNF728 VCY OTOP2 CLEC4A
KRTAP10-8 LINGO4 PATE3 CEACAM21 HTR1D SEMA3A TCP1P3 ZNF626 LRRC75A S1PR4 KRT4 CLCN1 MESP1 RTBDN SPATA31G1 CR2 SF3A2 CELA3A KRTAP20-3 PBX1 MALSU1 KRTAP6-1 LOC646513 CRYGA GTPBP3
CXADRP3 ATP5PB SLC16A11 F9 TRPV6 CD27 CCT6A2P MAGEA10 ACKR3 STT3B ALX1 RASSF10 BLCAP PCDHB17P CFAP276 GPR88 TMEM82 ZAN CABP4 IZUMO1R CACNG5 CYP4A11 FAM241A PKIA MDP1
ZNF474 VOPP1 NR2F2 OLMALINC OR2A2 OR8G2P ITGAV ZDHHC12 NOPCHAP1 LRRC10B PSENEN ACTR3C OR2M2 MTHFD2L SNRNP27 NEBL-AS1 C20orf141 PRDM12 ZNF99 TM2D3 TRMT5 LOC284009 RPLP1 EXOC8 SLC6A16
PTPRG ARMC10P1 TEDAR CFAP58 LOC79999 GML LOC100130987 HOXD8 S100A5 PRKACG LEFTY1 B3GALNT1 OR3A3 EBI3 MZT1 UBE2N RPL31 SPEM1 IGDCC4 CLDN19 DNAJC24 SEC11C PLAC8 ACTL7A ULBP1
KLK2 FAM161A KLF5 ARF4 UGT2A1 CDC123 GPR25 HSPH1 KLHL33 FIBCD1 FCRL5 NPY2R KRTAP5-9 ENOX2 CCDC87 ARHGEF15 CLPS HMGN2P15 DPT CHCHD1 KRTAP23-1 RAP2B FBXL21P TMEM239 TRPM5
ZSCAN1 TRIP12 ARPC3P3 SAMSN1 FILIP1L LCN12 HS3ST3A1 FOXB2 SLC4A1 TIPE3 ADGRD2 RSPH9 PSORS1C2 ZNF639 ALDH9A1 LOC341378 FLJ36848 ZNG1F SIGMAR1 GUCY2GP LAPTM4A OR11H4 NXF3 SAMTOR CYP2D7
RPL3L ARHGAP6 GPR32 SSBP1 MAP10 CSNK1G3 GTF2F2 FNIP1 KRT85 SNX2 SULT1C2 MAP3K19 RNF139 XIRP2 TEKT5 GATA6 ACRV1 LONRF2 LINC00847 ZNF239 DTWD1 ERLIN1 HOXC11 KCNJ1 PAQR7
OR5AP2 TSPYL5 CYBB PHETA2 FCGR1BP LCA5L NTF4 LY6H ANKRD19P ZDHHC1 TMX3 CCR1 ADD3 USP46-DT ENTPD7 ZDHHC19 GCSH GLI3 GRP CLDN6 HHLA2 CR1 MAGEB2 XKRX CXCR5
PPP4R4 ASIP CRYBB3 CCL24 KRTAP10-12 HAP1 PDYN TMEM14EP TNFSF14 SLC15A2 IGFL3 NGF CCPG1 FCN1 KCNK7 KRTAP17-1 GLYAT ADGRG5 ANKRD26 BEX5 GRPR MSMO1 LOC729222 TMEM47 TTLL2
CT47A11 CCL17 CYP2D6 OR2M7 NIPSNAP2 RTN4RL2 IQCJ SLC18B1 KAT2B PRODH2 SMR3A C2orf66 NOL4 G2E3 TRPC4 SLURP1 SMARCAD1 ZNF420 CPSF2 RNF145 KCNG1 GPR34 AGMO KLK14 ZNF726
MINPP1 OR2C1 VAPA UROS MPL SLC30A6 GJB2 ZBTB7C-AS2 CHMP1B IL12RB1 SLC5A12 GJA1 EVX1 GABRG1 TBX5 MYOG DERL3 LOC401777 RGS20 EFNB3 ZCWPW2 STOX1 PPP2R3C CHST5 IL9R
PLEKHF2 LOC389705 TTC36 FIBIN WBP11P1 PRR34 SMTNL1 ZNF431 TFR2 MRGPRE HNRNPCL1 FBLN5 DARS2 WNK4 CFD RAMP1 CERS6 TWSG1 SPC25 ANO2 ASB4 GPR6 MRPS16 OR3A1 ADAMTSL4-AS1
SLC2A13 NEXMIF GGTA1P HACD2 SIMC1 LOC728739 EEF1AKMT1 TPM1 MUC3A LSM8 TIPRL GPR142 ZNF676 PPAT COX16 TSPAN10 BIN1 PLAC4 GPX5 PP14571 GPBAR1 LARGE2 CTRB1 INHBE NTMT2
CCR5 GDF5 TBCA HSBP1 XCR1 UGT3A1 SPINK9 PTH2R TOLLIP GABRB3 PRKG1 CIMAP1D KDM4D ADGRV1 THNSL1 CHL1 ZNF667 PDIA6 ATP6V1D IFT25 MBOAT7 DGAT2 HNF1B ASTL NRL
WFDC8 PLB1 EZR ORC5 ZNF730 KRT15 RRP9 EIF1AY DCANP1 PLPPR4 KISS1 TRHR WNT5A PLAAT1 GNL3 DAW1 CTAGE9 TNP2 GSTA2 FAM186B OR7A10 SRSF2 PKP1 TMEM134 PADI4
CREG1 LINC00319 RYBP DHDH CMAS SLC25A45 COX8C LYZL1 PLPPR1 BBOX1 LCE4A LINC00475 C1QTNF7 BRD3OS CLDN10 CD47 DUS4L SETP10 LOC344382 TGM7 PPP1R11 SPATA1 SFN KPLCE IFNL2
HCRTR1 SLC1A2 LORICRIN TXNDC17 NOG INTS5 BTG3 CFL1P1 LCK METTL5 NLRC5 SIRPD RALA GPD2 ZC3H12B CACNA1F UQCC6 ZNF675 SCYL2 CST2 TMEM181 LINC02877 KIF23 KLF15 KCNK5
ZBTB33 LOC100287015 NUP133 PIGF FAM171B CETN2 RPL13AP3 DOLK PAX4 OR10G2 RNF2 TMED2 LOC100288560 SSTR3 OR1E2 SCO2 S1PR2 ADAM10 CACNA1H SPATC1L CCL15 UBE2S LY9 EOLA1-DT OR5B21
ENTPD2 LINC02897 LENG9 DCDC1 ST6GALNAC2 KLHDC7B LINC00239 SRRD TBX10 GNAL EIF5B ACVR1C MAJIN CIMIP6 LOC646719 LRG1 WFS1 FASTKD2 RBM3 CUL5 FIGN TCL6 SLC25A14 PIH1D2 TAC4
OR1J4 SCGB2A2 TTLL9 ATP5IF1 HAUS6 CCDC43 SLC16A2 BTNL10P HPGD DCK EFNA4 SUN5 RPLP0 POLR3B TRUB1 USP41P LRRC30 PPP2R2A ZSWIM8 RFNG NPY OR52W1 RNF5P1 HORMAD1 FKBP1A
ZMAT2 LOC646517 MRPS11 RTCA PPY2P MMD LRRC3 GPR179 PCDH11X RDH14 SCFD1 JADE3 EDARADD NRDC FAM204A SLC25A22 ADGRG1 MRPL3 SESN1 CERT1 SYNPR PRSS47P BTBD18 LOC440173 LRCH4
AQP4 DNAH7 GABRB1 GGCT CDKL3 MYCNOS CCDC178 SHH LIPC STING1 GUCY1B1 LACTB RNASE13 DHH BRD7P3 CD19 KRTAP10-11 FHIP2A MMP11 PSMA2 RBP4 SMIM15 TPD52L1 TXNDC9 ARMC10
ALOX15B TOP1P2 GOLM2 PIK3R6 MBD3L3 UTY CCT6A NPAS3 FUT3 PSAT1 PROX2 SPRR2C EMC7 TAS2R60 SHBG RBMY1A3P OTOS LINC01548 TIGD1 MBNL3 TFF1 OR4D10 SPRR3 SETSIP FLJ43681
IQSEC2 TRIM49B RTRAF DUSP13B RHOBTB3 LYRM9 C1orf52 ANKRD13C-DT TMEM278 AQP2 RAB40B LOC442113 TMEM242 SLC34A2 BCKDHB PRSS53 TM6SF2 LANCL2 SP3 HNRNPC KRTAP8-1 SPICE1 NKX2-3 B3GNT4 SLC49A4
OR52R1 CDK5R2 KCNIP4 SEMA4A CFAP210 DYDC2 MFSD2B PAIP1 CLIC5 CCL25 TMEM72 SLC27A2 LGALS4 PPP4R2 SLK HSPA13 NACA4P LPO CLMB LCE6A METTL1 CCT8L2 SOX9-AS1 ARL6 TGFB2
OR13C5 KL HS6ST2 PNO1 OR2T6 OR51A7 CILP PKP2 AGXT ZNF648 PBOV1 MORN2 ZNF205 NLGN4Y PSMB1 HMGCS2 KAAG1 CNR1 ACP3 RFC5 TLCD4 OTUD4 ZNF831 SEMA4B LMF1
IFNL3 TLR1 UPK2 OR5K3 MTERF1 P2RY13 ZBTB12 NMI GNG10 CLXN PHF6 FBP1 PTGIR SELENBP1 ANO3 PROKR2 TRIM64EP PAK4 NCBP2 TTYH1 FLJ40288 ASB16-AS1 HSP90B1 BMPR1B GNRHR
PPP1R1A ADH1C CD1B ZACN RNF6 STOM GPR174 USP46 ZNF814 PSMD14 DLX6 MUC6 LINC00479 SMCO3 LDHAL6A COPZ1 ANKRD20A7P BTBD19 TBC1D27P SLC22A11 PA2G4 SLC22A14 TBPL1 ADORA2A-AS1 IFIT1
LOC375196 SLC4A4 OR2A5 LOC728673 OR10A2 METTL4 DDX54 KCNG3 NOTCH2NLA ALG1 BLTP3B GIPR SPRR2G LRP12 CYP17A1 PTGFR TAAR5 MAPK1 ADIRF FIGNL1 RPF1 A1BG CLRN2 CLDN23 C11ORF48
FAM178B DEMA1 WASHC3 CDC20 FHOD1 TAS2R1 OTOF ANKRD40CL CD302 ZNF711 LOC441666 IPMK EIF3IP1 DRD1 CPNE3 LETR1 ASIC3 CNTN3 LOC388692 GPHA2 ABI3 AGFG1 RRH ADAM33 KRTAP5-4
RNPS1 ESRP2 XK KRTAP12-3 GPR31 SUMO2 APC DACH2 PHGR1 CSNK1A1L SESN3 FBXO16 SIGLEC14 CBLC ZNF542P EVPLL VDAC1P1 PHLDB3 CGB2 SLC22A25 IFNA1 RPL29P2 SLC17A4 TMEM147 TMEM94
SOX9 SPIB FBXL13 GUCY1A1

Low expression (238):
SNX29P2 GPR4 TRIM52 SMG6 TRAF2 R3HCC1L HNRNPA1P35 MREG KLHL20 SLC35A4 UBE2C ATP2A1 POLDIP3 TRMT2B LOC646670 TXLNA CFAP53 ZNF641 FASN ZNF76 ENTR1 TRIP11 RUFY1 SRCAP ANKS3
TNIP1 ACIN1 ARFRP1 GOLGA2P3Y ZNF133 WWP2 CTSLP6 ASXL2 MECP2 FASTKD1 QRICH2 MRPS5 C3orf62 LRRC37A4P VEGFA TEX46 CEP164 EPS8L2 HSFX1 GOLGA8J KLF7 CALCOCO1 SCAND2P PCDHGA2 MFN2
SNX12 DUX4L15 DDX23 LOC100134173 ANKS1A LOC442572 POLR3D B3GALNT2 ZCCHC8 ZFYVE19 SLC5A6 HM13 FLYWCH1 USF1 TARS2 ANKRD52 FOXO4 STIP1 DFFA RBMX2 TPTEP1 LINC02907 VMA22 NRDE2 SMG5
MROH8 KRT8P41 HSPA1B FAM120B LOC100128108 LINC00999 ZNF672 SPG11 ZNF696 LOC645181 SEPTIN9 CFAP184 ZNF124 MAST2 DNAJC1 PIGL CFLAR SLC38A10 MTG2 TSPAN9 PLCB3 EOLA2-DT SPDYE2B POLR2C AGO3
GTF2IRD1 LOC100131471 GTF2H2B FASTKD5 CCDC136 REXO4 CWC25 TRIM26 NKX2-1 UST GUCD1 PRPF40B GGA1 CLIP2 LOC220729 TLK2 RAD52 SPPL2B NUP210 RBM33 FTSJ3 ST3GAL3 DNAJC27 CYBC1 RTL1
ZNF835 TTLL12 LOC100288367 RUNX1-IT1 PCBP2 STK40 CABLES2 ZNF787 CEP131 MBL1P PDLIM2 DAXX METTL24 CDC42EP5 CYP2E1 SLC39A1 ZNF44 UPP1 ERICH4 MAP3K11 TRAPPC9 NFIC CDK11A CCN4 HNF4A
HNRNPA0 SMARCC2 PCDHGB1 NOD1 IKBKB SMG9 XKR8 COL8A1 DND1P1 MYO18A CA1 WDR46 NOP14 SLC25A19 TEX47 CBY1 POM121L9P MYO1C KCNQ1OT1 WHAMMP3 NR6A1 CCDC125 PPTC7 ZNF784 TUB
TAF8 TINF2 TAF1 KMT2A IRAK1 DMPK PGBD4 CAPS CROCCP2 CADM4 EWSR1 HSF1 LGALS13 DNASE1 KLC4 GON7 BCAT2 JARID2 RHBDL3 RPGR SYNJ2BP BEST3 PCDHGA3 GNL3L FMNL3
WASHC2A IGLL3P ZNF767P HS1BP3 FRMD4A ARHGAP11A D2HGDH KEAP1 FAM193A MSTO1 ZCCHC9 HEXIM2 ZNF445 RBM19 USF2 PECR APC2 TAF15 GATD1 BMS1 DNM2 FAM226A KCTD2 TUBGCP5 FLII
JMJD6 TAF4B MTRF1 PPP1R3E RFX5 ITSN2 EIF2D VSIG10 MTHFR SPDYA ACADM CERK ATP6AP1L
